Organism: Drosophila melanogaster
Source: Alliance of Genome Resources curated wild-type expression

Genes expressed here (6):
- dac (dachshund): (adult stage, immunohistochemistry) PMID:21303851
- DIP-gamma (Dpr-interacting protein gamma): (adult stage, in situ reporter) PMID:30467080
- Dll (Distal-less): (adult stage, in situ reporter) PMID:18403201
- ort (ora transientless): (pharate adult stage P8, in situ reporter) PMID:24462039; (pharate adult stage P15, in situ reporter) PMID:24462039; 15 more
- VGlut (Vesicular glutamate transporter): (pharate adult stage P12, in situ reporter) PMID:24462039; (pharate adult stage P12(ii), in situ reporter) PMID:24462039; 14 more
- vvl (ventral veins lacking): (adult stage, in situ reporter) PMID:21303851

Structure: distal medullary amacrine neuron Dm8
Glutamatergic (Gao et al., 2008; Karuppudurai et al., 2014) distal medullary amacrine neuron that branches extensively in medulla layer M6A (Fischbach and Dittrich, 1989; Takemura et al., 2013; Nern et al., 2015), spanning approximately 16 medulla columns (Karuppudurai et al., 2014), with centrifugal projections back to layer M4 (Takemura et al., 2013; Nern et al., 2015). The highest arbor density and longest distal projection are usually found in one optic column (its 'home column'), near the center of the M6A arborization, with these columns tiling between different individual Dm8 cells, while the rest of the arbor overlaps with other Dm8 cells considerably (Gao et al., 2008; Nern et al., 2015; Kind et al., 2021). In layer M6, it is postsynaptic to several R7 photoreceptor cells and presynaptic to Tm5 (Gao et al., 2008; Takemura et al., 2013; Karuppudurai et al., 2014). The contacts with Tm5 are clustered in one column at the center of the dendritic field of Dm8 (Karuppudurai et al., 2014). It is involved in UV preference (Gao et al., 2008).
Identifier: FBbt:00013774
Synonyms: Dm8
Parent terms: is a distal medullary amacrine neuron; is a Notch OFF hemilineage secondary neuron; is a adult glutamatergic neuron; is a optic lobe wide-field columnar neuron
